Organism: Homo sapiens
Source: Harmonizome dataset HPO Gene-Disease Associations
Set type: phenotype
Association: gene-phenotype associations by mapping disease genes to disease phenotypes
Measurement: association by data aggregation

Genes (50):
- ACAN (aggrecan)
- ADAMTSL2 (ADAMTS like 2)
- ATR (ATR checkpoint kinase)
- BMP2 (bone morphogenetic protein 2)
- BMPR1B (bone morphogenetic protein receptor type 1B)
- CCN6 (cellular communication network factor 6)
- CDC6 (cell division cycle 6)
- CHST3 (carbohydrate sulfotransferase 3)
- COL10A1 (collagen type X alpha 1 chain)
- COL11A1 (collagen type XI alpha 1 chain)
- COL11A2 (collagen type XI alpha 2 chain)
- COL2A1 (collagen type II alpha 1 chain)
- COMP (cartilage oligomeric matrix protein)
- CREBBP (CREB binding lysine acetyltransferase)
- DYM (dymeclin)
- EIF2AK3 (eukaryotic translation initiation factor 2 alpha kinase 3)
- ERCC6 (ERCC excision repair 6, chromatin remodeling factor)
- ERCC8 (ERCC excision repair 8, CSA ubiquitin ligase complex subunit)
- EVC (EvC ciliary complex subunit 1)
- EVC2 (EvC ciliary complex subunit 2)
- FGFR3 (fibroblast growth factor receptor 3)
- FLNA (filamin A)
- GDF5 (growth differentiation factor 5)
- GNPAT (glyceronephosphate O-acyltransferase)
- GNPTG (N-acetylglucosamine-1-phosphate transferase subunit gamma)
- HSPG2 (heparan sulfate proteoglycan 2)
- IFT140 (intraflagellar transport 140)
- IFT172 (intraflagellar transport 172)
- IHH (Indian hedgehog signaling molecule)
- KIF22 (kinesin family member 22)
- MATN3 (matrilin 3)
- MGP (matrix Gla protein)
- NKX3-2 (NK3 homeobox 2)
- NPR2 (natriuretic peptide receptor 2)
- PCNT (pericentrin)
- PLOD3 (procollagen-lysine,2-oxoglutarate 5-dioxygenase 3)
- PRKAR1A (protein kinase cAMP-dependent type I regulatory subunit alpha)
- RAB23 (RAB23, member RAS oncogene family)
- RET (ret proto-oncogene)
- RMRP (RNA component of mitochondrial RNA processing endoribonuclease)
- RUNX2 (RUNX family transcription factor 2)
- SALL1 (spalt like transcription factor 1)
- SBDS (SBDS ribosome maturation factor)
- SLC26A2 (solute carrier family 26 member 2)
- SLC39A13 (solute carrier family 39 member 13)
- SMARCAL1 (SNF2 related chromatin remodeling annealing helicase 1)
- SRCAP (Snf2 related CREBBP activator protein)
- TBX4 (T-box transcription factor 4)
- TRAPPC2 (trafficking protein particle complex subunit 2)
- TRPS1 (transcriptional repressor GATA binding 1)

Gene set: abnormality of limb epiphysis morphology
An anomaly of one or more epiphyses of a limb. (Human Phenotype Ontology, HP_0006505)
Link: http://compbio.charite.de/hpoweb/showterm?id=HP:0006505
